Factor: GREB1 (growth regulating estrogen receptor binding 1)
Organism: Homo sapiens
Source: GTRD 20.06
Method: at least one ChIP-seq meta-cluster of the factor in the promoter, -1000 to +100 bp from the transcription start site

Bound genes (1100):
RNU6-197P SPECC1L SLC38A1 ENSG00000283299 SSNA1 AC009522.1 TUBB4B VBP1 MIR3181 BCL9L RPL32P30 ENSG00000245904 ZNF44 PIK3C2G FAM174B AL358472.4 LINC02408 C1orf21 TTLL5 CHI3L2 DNMT1 ENSG00000130703 WWP1 DNAH17 S100A10
Z97192.1 MPHOSPH10 ENSG00000283234 FAM86EP SLC29A1 ABHD2 SPTSSB MIR563 CELSR1 ENSG00000124224 AL359258.2 MGRN1 ECH1 P4HB IDE ENSG00000265758 MGST1 NINL MAP3K3 ENSG00000225511 ENSG00000281676 LCOR LLGL2 RTN4 TMEM210
RFX1 SKA1 SLC9A8 KCNJ13 GRHL2 TBC1D10B ACTG1P25 RPS6KL1 AC027277.2 LINC01978 P2RY6 CTSB ZNF750 TBL1X LRIG3 HNRNPC DCTN4 VPS26C UMODL1 PYROXD2 GATAD2A TMC1 CNOT1 S100A2 THADA
NDRG1 LOC100652758 STAT3 MCCC2 IGF1R GCLM CYP1B1-AS1 MCRIP2 AC116025.2 SPTBN4 AL160411.1 RNU6-1220P TGM1 CRKL AC123595.2 SLC27A2 NCF4-AS1 UTRN AL008635.1 ATF3 RHOBTB3 PHTF2 JUND CFAP45 ZBTB3
PAK4 FBXO24 LINC00112 ENSG00000236591 C1orf162 HSH2D PLA2G4B EPS8L2 ROBO3 BCAS3 PKP4-AS1 AL161937.1 SLC39A1 BLVRB LINC02102 BCAR1 ERP27 AC010205.1 TPD52L2 PREX1 ZNF564 LOC100129554 PDZK1 EVI5L PRADC1
LOC124900275 PROSER3 SKA2 SCGB1D2 CDC34 AL590666.3 SLC6A6 MTA1 SACK1A PLAC1 GPNMB TAFAZZIN PLXNB2 AP2A1 ENSG00000280003 LOC93429 SLC2A8 ENSG00000268858 LINC00879 GPR160 DNAJB5 LOC105372988 NAB2 GRAMD1A PRECSIT
IL17REL CEP89 ENSG00000197536 SLC20A2 B3GALNT1 CACTIN-AS1 TRIB1 PUM2 AC011731.1 ENSG00000230022 ENSG00000230198 TMPRSS3 ZNF669 DUSP13B NCOA1 EPS8 RAB26 ZNF687-AS1 MIR3168 FAM178B CYLD ADAMTSL5 AC124067.4 AC022098.4 WDR81
SEC14L5 ANKRD11 ATP5MC1 LMBR1 DKFZP434A062 PHPT1 DNAH11 MCF2L2 AC103724.3 DDA1 LINC01431 PRKCH MIR99AHG RPL5P7 SMAD3 PRPF40B LOC100130801 AL035420.3 PLXNB1 CFAP276 ZNF860 CYTH2 PRSS23 EEA1 ALKBH7
RNU6-490P DDX47 AC026462.4 ENSG00000249494 FRYL RDH10-AS1 RHPN1-AS1 ISOC2 FBXO38 SPPL2B CYB561 TFF1 VPS72 RGMB SUCLA2 DRC10 ODAM C1QTNF6 PHF5A ENSA AC087521.3 NFKBIZ PKD1L2 PAM RBL2
AL355001.2 DOLPP1 BICDL1 TAL2 SRP72P2 P2RX7 SALL4 EPN2 KRTAP3-1 AC020978.4 GRHL2-DT ENSG00000254275 ENSG00000269014 RNU6-563P SEC14L2 AC020922.4 PRICKLE2-AS3 LINC02130 RBM20 NADK FHDC1 SYTL5 MIDEAS GALNT10 CMTR2
EPHA1 AC126696.1 GIGYF2 ZMYM5 EGFL8 DOCK4 NLK VAV3 ANAPC2 RNU2-17P RNU6-1013P AC084018.1 ENSG00000257512 SLC35D4 RC3H1-DT IFRD1 SLC38A4-AS1 ERVW-1 RFWD3 CD22 BRME1 PPM1H GLRX5 ST6GAL1 LINC01484
AFAP1 NEMP1 ENSG00000229473 CLN8-AS1 ENSG00000260443 DCAF15 CD59 SNORD114-1 CCN5 IFITM10 MIR550B2 SGMS2 FAM107B ENSG00000257146 PSMG3 WWC1 CIC LINC00885 CD276 TMEM79 PROSER2 ANKRD22 PNKD MEF2A KATNB1
TMPRSS4 GATAD2B SH2D3C SNHG10 ENSG00000254286 TMEM45A ADAT3 ACAP2 SCNN1A AC009088.3 NFATC2IP ALKBH6 FAF1 RNA5SP160 CCDC86P2 SLC25A42 FOXN3 PLEKHF2 STOX2 PCDH1 AL121987.1 AC008966.2 MIOS TNK2 TUBA1C
EHMT1 RFFL ITGB2 SPAG7 SKIL NCOA4 STARD10 ARHGEF1 AKAP8L AC108002.1 SIDT2 ASCC2 TGFBI ENSG00000267280 CDH26 KYAT1 ETNK2 ENSG00000269516 F7 LNCATV ENSG00000249590 COMT FMN1 RANBP2 TPD52L1
SVOPL AL391421.1 KAT7 NIPSNAP1 TJP2 ENSG00000241143 MAPKAP1 NFKBIA STC2 ELAPOR1 VILL AKAP1 ENSG00000253917 AC004053.1 NUMA1 PBX1 SLC35E1 RADIL ERG FAM86GP ZNF77 TCIRG1 SNORD59A CCDC88C IGSF3
RPL7P30 LRCH4 CHTF18 CCNP SPNS2 LINC01016 KIF21A ENSG00000272734 LCEP1 TIPARP PLA2G6 LASP1 AC246787.2 ENSG00000254140 DSCAM-AS1 ENSG00000226965 ABCA3 RBBP8 EXOSC10 MIR9-3HG AP3M2 TRIM29 LOC105369728 KHSRP ENSG00000271064
HERC1 PDK2 RPS15AP29 FREM2 ENSG00000255606 RAPGEFL1 KLK6 KRT7-AS NUDT16 COQ8B AGPAT1 ENSG00000241411 NMT1 VEPH1 MTMR12 PARD3 TH UFSP1 VWA3B EPN3 ENSG00000235685 AL138760.1 MACC1 PABPN1 MUC5B
USF3 TRAF2 NAGK CORO2A PRKACA GCOM1 SMARCD2 UNC13D RPS6KA2 MATCAP2 H2AZ2-DT S100A11 ANXA9 PRUNE1 CSNK1G2 ZNF552 SHARPIN MIR638 COQ8A AC027801.3 INPP4B LINC01275 SEPTIN9 HSPB8 ZMYND8
COMTD1 LINC01844 ENSG00000228236 DRC3 TRAF7 LINC03013 Z93930.3 MLLT3 AFF1 ENSG00000244541 BRWD1 ENSG00000259155 HOMEZ SUCLA2-AS1 FAM234B ERCC1 SMAGP ENSG00000280139 CCT7 HDGFL2 CARMIL3 FRMD4B SH3YL1 ENSG00000259562 AC108751.4
AC018690.1 ABHD17C DGKA ZNRF1 CAMTA1 TPRN CA12 LINC02518 C9orf152 GRHL1 TFAP2C AC011509.2 AC005920.1 ALDH3B1 ARRDC1 ENSG00000267385 ENSG00000216378 ADARB1 LINC00536 CUL3 PROSER1 UNKL AL450992.1 LINC01508 STAP2
MAP4K3-DT MIR6811 ENSG00000269303 ZFYVE28 CCR3 SLC51B RBBP8NL MIR6715B LOC124901990 AC092653.1 LINC02015 RCOR3 PSMA3-AS1 FAM86B3P TACC2 DMXL1 PYM1 CCDC192 LOC124905119 MIR4530 VIRMA ZNF687 S100A4 RECQL5 ZNF574
ZNF410 MAPK10 HNRNPA1 DNAJC5B PIWIL4 DLG5 KCNK1 RASAL1 MIR550A2 GTPBP3 ENSG00000227702 BDKRB1 EML6 SPRYD3 AP001172.2 ARRDC4 ENSG00000248337 RBM47 RN7SL211P ENSG00000228044 ENSG00000234261 TMEM105 URB1 EIF2AK3-DT FAM111B
MIR6775 ENSG00000245750 MIR550B1 ENSG00000280138 HYCC1 TMEM184B ENSG00000214289 MIR4479 ASCL2 MIDN PKD2L2 GSPT1 NRP1 LINC01656 FBRS AK2 TEPSIN SLC16A3 KCTD11 SLC38A2 AKNAD1 ARMH4 LOC105379109 KPNB1 ENSG00000197912
SCIN SYBU LOC645967 ENSG00000249673 KLHL25 OSBPL8 DAZAP1 PXMP4 POLR3K ENSG00000227036 MIR203A CLCN3 HEXIM2-AS2 SDK2 ZBTB37 SRI MIR5684 LOC105372430 TAX1BP3 DCUN1D4 LY6L ENSG00000253125 MICOS10 BCL3 RGS10
AC119427.1 CHPT1 CNOT12 LPP DCAF7 AC012307.1 STX16-NPEPL1 MIR4328 ENSG00000275437 AL021578.1 RNF19A MTMR4 TMEM229B MIR550A1 LDLRAD4 SLC19A3 DNAJB5-DT H2AZ2 MIR3188 STX16 IFT43 CCDC88C-DT LOC124903956 AL121929.1 TMBIM1
RTKN DNAH3 AC007849.1 RNU2-8P NACA4P ENSG00000279255 SLC1A5 RNU6-1105P IGLC4 OXR1 INHA AP5B1 EPB41L1 AL080317.1 ATP2A2 LRRC58 HPN AL360268.2 CDK2AP2 ZFYVE21 ZNF395 PTMA FAAP24 SCRIB NFATC2
ZDHHC1 AC011498.1 POU2F3 SPRED2 MYL11 TBC1D8 FRMD6 ENSG00000231170 C4orf36 AC005746.2 PRRT1B ENPP3 CYP1B1 CAB39L ENSG00000255182 SNCAIP-AS3 PITX1-AS1 AKR1E2 AC027290.1 ENSG00000247317 RC3H1 CNGB1 ERLN COL4A2 AKAP9
PIP5KL1 SNX31 HSPB6 CDH13-AS2 ENSG00000228917 PRR11 DOK7 ENSG00000231468 ISG20 EPHB4 SAMD8 AC144450.1 LINC00216 PRSS27 TMED3 LINC01082 VCP LOC100533667 LRG1 AL049840.4 RNU6-813P ENSG00000228918 PKIB TTC39A-AS1 NAV2-AS3
TDRKH EIF2AK3 PDSS1 RPL27A AL132712.1 ENSG00000255139 PPM1L AHCYL2 HMCN1 MIR4259 ZSWIM1 IBA57 ENSG00000230310 ENSG00000198106 CEACAM16-AS1 HIGD1AP13 AC000035.1 AC005703.1 PPP1R16A LNC-LBCS KIAA1217 LINC00479 GREB1 ENC1 TMEM160
CDH11 TBC1D3P1-DHX40P1 ID1 LRRFIP1 TJP1 TNS1 MCF2L CHST12 ZNF823 RNF5 AC124944.1 SNRNP25 TBC1D16 IQANK1 FKBP4 NIPSNAP2 SPTLC2 ZRANB2-DT MED24 LOC105371956 KRT80 ZKSCAN1 CDKN2C CHD8 AKT1
TRIM31 MAF1 EVL RGMB-AS1 JUP AC004771.4 LOC124902629 TCF25 CEP170B SLC17A9 MESP1 EPG5 AGAP2 PLEC TMPRSS11F DNMBP KMT5C CRACR2A NDUFAF8 DNASE1 ENSG00000196826 XRCC3 TUBA1A SYT8 NAIF1
RABL3 ERBB2 ADGRF4 SCAMP4 ESRP2 AL158847.1 RGS3 BAIAP3 ENSG00000248101 FAM117A EMC6 ENSG00000215878 TMEM60 SLC7A2 ERGIC1 NR1D1 MACROD1 SLC25A36 HK1 RUMY1 ENSG00000228450 GPRC5A ENSG00000225442 ARID4A OVOL2
MIX23 NT5DC3 SERPINA1 ATP5F1B LRIG2 ENSG00000125695 AC007686.3 DGAT2 AC010336.1 AP005120.1 SSTR5-AS1 BLTP2 BFSP2-AS1 CITED2 ALKBH3-AS1 SLC26A1 OSBPL10 ADIRF CANT1 NUDT16-DT KLF6 DNAAF1 ENSG00000263312 THSD4 CEP83
RNF207 CLNK RHPN1 FXYD6-AS1 SNX9 AC027801.1 ENSG00000255427 AMOTL2 CNOT3 MIR5093 S100A7 MIR635 RAD51B FAM47E PTPRH AJ009632.2 ZNF689 AC013565.3 SSR4P1 RNF224 ADAP1 PSCA LINC02620 UBE2C LAMB1
AC106892.1 MYORG ATP6V0A4 SLC38A2-AS1 NNT ALDH1A2 DNAI1 HRCT1 DMRT2 RECQL4 PROM2 MEF2C-AS1 CCNYL7 EHF LOC105376292 ENSG00000276576 XXYLT1 SRPK1 LINC02950 ENSG00000236347 LFNG SSTR5 GOT1-DT FMO9P ANKRD23
PCTP WIPI1 GSTP1 PXDN MANEAL SLC11A2 AC092567.1 ENSG00000226944 AL589990.1 ATP8B1 S100A16 TEDC1 LOC101927572 SLC25A25 MIR4513 IGSF9 HDAC7 TDRKH-AS1 LTBP3 KRT8 AL158152.2 MICOS10-DT SIN3A TMTC2 DNPEP
IGLJ4 WDR90 PRSS22 ENSG00000214900 STON1-GTF2A1L RAB5B IKZF2 AC008083.3 LINC01555 LINC00886 AC125603.1 ANKFN1 UIMC1 ATXN7L1 FNIP2 SRGAP2 PACRG-AS1 MPND IKBKG AL023693.1 ENSG00000197099 C7orf57 ST6GALNAC4 FER1L4 NAALADL2
BBOF1 TBCD AC008764.5 BATF ENSG00000245694 PWWP2A MPV17L2 UPF1 TBKBP1 MTUS1 MIR3622B TSPAN1 TRAPPC2 RHOC AL451069.2 CRPPA DENND2D ENSG00000259441 DAAM1 ENSG00000270136 LINC02747 MIR6715A BTNL12P ANKRD39 FAM171A1
ANKRD2 ADGRG1 PKP3 FPR1 CASP7 CHD6 ZDHHC1P1 SULT1A1 TACR1-AS1 CLVS1 SRRM2-AS1 AKAP1-DT LOC646012 ALDH3B2 ENSG00000266527 WSB2 CCDC40 ENSG00000273654 LAD1 ADH7 ZNF282 SLC10A3 Y_RNA PRR15L ANKFY1
LMCD1 ZSWIM4 VMP1 ZNF444 ARID1B HMGCS1 CAPN8 DYNLT3 HNRNPL CCDC159 ENSG00000280311 PPARD PPFIA3 PIK3AP1 C5AR2 NCAM2 GAS5 TRAPPC9 CLN8 EHD1 NKAIN4 KDM5A ENSG00000237436 MSMO1 BMAL1
TMPRSS13 CHD3 PCBP1-AS1 LOC105372710 SLC44A2 LINC02652 ERLNC1 PGP ENSG00000253582 TLE1 IQSEC1 ENSG00000223396 ABCC5-AS1 NTM-AS3 AC096920.1 CARD10 PAIP2B NFYB ATG9B ENSG00000257225 KPNB1-DT SLC45A4 KDM4B SREBF1 LOC107986951
TOM1L2 AC008957.3 KCNH2 LINC03146 TSPAN9 AL133297.1 CREBRF PRKCD G3BP1 ENSG00000260910 ACTL6A DLC1 COPZ1 GOT1 SEMA3B GSN AL121790.2 YIF1A CDS1 TPRG1 PDGFB LENG1 PNPLA7 LINC02343 AC211433.2
ENSG00000271874 ENSG00000232238 GOLPH3L DOP1B AC007114.2 ENSG00000278234 TMPRSS6 AMZ1 ENSG00000267561 SLC9D1 MYZAP TOP2A TBX2 CD63 ENSG00000232212 ANP32E STX19 PMEL LUCAT1 IGF2BP1 MIR5707 ABCC11 BCAR3 VAMP5 ZMYM2
TMEM120A LIMA1 SPAG17 VLDLR-AS1 ENSG00000279262 IFT27 HEBP2 ENSG00000280365 MGP RARA CCDC183 DNM2 TMEM94 AL357033.3 MAB21L3 GFAP ENSG00000279378 KRT7 LOC105370777 STIP1 ENSG00000262962 TMPOP2 AC012317.1 ADIPOQ PDGFD
